GO term: regulation of establishment of protein localization to chromosome
Species: Sus scrofa
Database: Gene Ontology annotations
Description: Any process that modulates the frequency, rate or extent of the directed movement of a protein to a specific location on a chromosome.
Identifier: GO:0070202
Synonyms: regulation of establishment of protein localisation to chromosome
Parent terms: is a regulation of establishment of protein localization
Regulates: regulates establishment of protein localization to chromosome
Child terms with annotated genes: regulation of establishment of protein localization to telomere (4)
Aspect: biological process
Evidence codes: IBA biological aspect of ancestor; IEA electronic annotation

Genes annotated directly (1):
- SPIDR (scaffold protein involved in DNA repair): involved in, IBA; IEA

Further genes annotated to more specific terms (4):
ACD TERF1 USP7 WRAP53
